168 min post first-cleavage Ce
Caenorhabditis elegans, WormBase development annotations

The time period encompassing the 168th minute post first cleavage at 20 Centigrade with respect to Sulston's lineage tree.

Identifier: WBls:0000279
Parent terms: is a occurrent; is a C. elegans life stage occurring during gastrulation; part of gastrulating embryo Ce

Genes expressed at this stage: WBPaper00040986 (102):
- nhr-79 (Nuclear hormone receptor family member nhr-79;Nuclear receptor domain-containing protein)
- B0310.2 (C2H2-type domain-containing protein;Putative zinc finger protein B0310.2)
- pgp-2 (ABC-type xenobiotic transporter)
- ceh-43 (Homeobox domain-containing protein;Homeobox protein ceh-43)
- tbx-8 (T-box transcription factor tbx-8)
- alr-1 (Homeobox ARX homolog alr-1)
- nhr-69 (Nuclear hormone receptor family member nhr-69)
- F16B12.6 (DUF7747 domain-containing protein)
- elt-6 (Transcription factor elt-6)
- madf-10 (MADF domain-containing protein)
- mml-1 (BHLH domain-containing protein;Protein WBSCR14 homolog)
- mep-1 (MOG interacting and ectopic P-granules protein 1)
- lin-39 (Homeobox protein lin-39)
- cnd-1 (Neurogenic differentiation factor 1)
- ceh-21 (Homeobox protein ceh-21)
- lin-11 (Protein lin-11)
- his-72 (Histone H3.3 type 2)
- F21D5.9 (C2H2-type domain-containing protein)
- ceh-32 (Homeobox protein ceh-32)
- swsn-7 (ARID domain-containing protein;SWI/SNF chromatin remodeling complex subunit swsn-7)
- dsl-1 (Delta-like protein dsl-1)
- ceh-36 (Homeobox protein ceh-36)
- myrf-2 (Myelin regulatory factor homolog 2, N-terminal)
- tbx-9 (T-box transcription factor tbx-9)
- pbrm-1 (Bromo domain-containing protein;HMG box domain-containing protein)
- cwn-1 (Protein Wnt-1)
- nhr-23 (Nuclear hormone receptor family member nhr-23)
- aptf-4 (Transcription factor aptf-4)
- mab-5 (Homeobox protein mab-5)
- attf-2 (AT hook Transcription Factor family)
- egl-5 (Homeobox protein egl-5)
- tlp-1 (Zinc finger protein tlp-1)
- pal-1 (Homeobox protein pal-1)
- lsy-27 (Zinc finger protein lsy-27)
- nob-1 (Homeobox protein nob-1)
- ZK185.1 (C2H2-type domain-containing protein;Coiled-coil domain-containing protein 52)
- pha-4 (Defective pharyngeal development protein 4)
- skr-8 (Skp1-related protein)
- lin-13 (Zinc finger protein lin-13)
- nhr-2 (Nuclear hormone receptor family member nhr-2)
- dhhc-10 (Palmitoyltransferase)
- cep-1 (Transcription factor cep-1)
- C25D7.10 (TPT domain-containing protein)
- lin-26 (Transcription factor lin-26)
- hlh-1 (Myoblast determination protein 1 homolog)
- die-1 (C2H2-type domain-containing protein)
- fkh-4 (Forkhead box protein fkh-4)
- pgp-3 (Multidrug resistance protein pgp-3)
- elt-2 (Transcription factor elt-2)
- tbx-38 (T-box protein 38)
- sdz-28 (BTB domain-containing protein)
- sma-9 (Transcription factor sma-9)
- tps-2 (Alpha,alpha-trehalose-phosphate synthase;Trehalose-6-phosphate phosphatase C-terminal domain-containing protein)
- vab-7 (Homeobox protein vab-7)
- ref-2 (Zinc finger transcription factor ref-2)
- hlh-3 (Helix-loop-helix protein 3)
- rbm-26 (C3H1-type domain-containing protein;RRM domain-containing protein)
- gadr-1 (pseudo)
- sdc-2 (Sex determination and dosage compensation protein sdc-2)
- dpl-1 (Transcription factor dpl-1)
- isw-1 (Chromatin-remodeling complex ATPase chain isw-1)
- eef-1A.1 (Elongation factor 1-alpha)
- C50F7.5 (Basic proline-rich protein)
- dpy-31 (Zinc metalloproteinase dpy-31)
- mel-28 (Protein mel-28)
- hmg-1.2 (High mobility group protein 1.2)
- hlh-26 (Helix-loop-helix protein 26)
- hnd-1 (Hand transcription factor 1)
- mir-57 (ncRNA)
- hmg-11 (HMG)
- nhr-25 (Nuclear hormone receptor family member nhr-25)
- lir-2 (C2H2-type domain-containing protein)
- saeg-2 (Suppressor of activated egl-4 protein 2)
- attf-4 (AT hook-containing protein attf-4)
- ceh-41 (Homeobox domain-containing protein)
- R144.3 (C2H2-type domain-containing protein)
- egl-27 (Egg-laying defective protein 27;GATA-type domain-containing protein)
- irx-1 (Putative iroquois-class homeodomain protein irx-1)
- pes-1 (Forkhead box protein pes-1)
- lin-1 (ETS domain-containing protein)
- sdz-38 (C2H2-type domain-containing protein)
- nhr-68 (NR LBD domain-containing protein;Nuclear hormone receptor family member nhr-68)
- eor-1 (C2H2-type domain-containing protein;Zinc finger protein)
- elt-1 (GATA-type domain-containing protein;Transcription factor elt-1)
- nfyb-1 (Nuclear transcription factor Y subunit nfyb-1)
- glp-1 (glp-1/Notch intracellular domain)
- hsp-3 (Heat shock 70 kDa protein C)
- ceh-6 (Homeobox protein ceh-6)
- T22C8.3 (C2H2-type domain-containing protein)
- tbx-11 (Putative T-box protein 11)
- unc-130 (Forkhead box protein unc-130)
- tbx-37 (T-box protein 37)
- nhr-57 (Nuclear hormone receptor family member nhr-57)
- ceh-27 (Homeobox domain-containing protein)
- moe-3 (CCCH-type zinc finger protein moe-3)
- sup-37 (C2H2-type domain-containing protein)
- sea-1 (T-box transcription factor 18)
- end-1 (GATA-type domain-containing protein)
- cdc-5L (Cell division cycle 5-like protein)
- zip-9 (BZIP domain-containing protein)
- pax-3 (Paired box protein 3 homolog)
- ref-1 (Regulator of fusion ref-1)
